Gene set: PTK6 Regulates RTKs And Their Effectors AKT1 And DOK1
Species: Homo sapiens
Database: Enrichr library Reactome Pathways 2024
Set type: genes taking part in a curated pathway
Resource: https://reactome.org/download-data

Genes (9):
UBC, UBB, DOK1, RPS27A, ARAP1, AKT1, CBL, PTK6, UBA52
